Gene set: regulation of cellular pH (GO:0030641)
Species: Caenorhabditis elegans
Database: WormEnrichr library GO Biological Process AutoRIF Predicted zscore
Set type: genes predicted for the term from their co-expression with genes already linked to it

Genes (200):
abts-3, acy-1, acy-2, aex-3, amt-3, apt-9, arcp-1, B0198.3, bam-2, bug-1, C03H5.6, C26D10.6, C29H12.6, cab-1, cah-6, camt-1, ccb-1, cdka-1, cest-19, cfi-1, cha-1, che-12, ckr-2, cla-1, clh-2,
clip-1, cmk-1, cpna-5, daf-5, dgk-1, dgk-3, dgk-5, DH11.5, dmsr-8, dop-2, dop-5, dyc-1, dyn-1, eat-4, egl-10, egl-19, egl-2, egl-8, exc-7, exp-2, F10E7.9, F20D6.8, F21D12.3, F28E10.1, F32B5.7,
F54E4.3, F54G2.1, feh-1, fmil-1, frm-3, frm-8, gar-1, gar-2, gbb-1, gfrl-1, glc-3, glr-5, gpa-7, gpb-1, gpcp-1, gpr-158, H10E21.5, H11E01.3, hda-4, hif-1, ida-1, ilcr-1, inx-1, jac-1, jip-1,
jnk-1, jph-1, K05F1.6, K09F5.6, kcnl-1, kcnl-3, kin-1, kin-29, klp-4, kvs-3, lad-2, lev-10, lgc-39, lgc-56, lge-1, lim-9, lin-14, lin-59, madd-2, madd-4, marc-5, max-1, mec-1, mfsd-6, mgl-3,
mig-39, mpz-1, nca-2, ncx-4, nep-11, nep-21, nep-26, nhr-1, nlr-1, npr-2, nrsn-1, nrx-1, nssp-70, olrn-1, pde-1, pde-4, pdfr-1, pghm-1, pitp-1, plc-1, pll-1, plx-2, prhg-1, ptl-1, ptp-1,
ptp-3, qui-1, rab-3, rbf-1, rga-6, rgs-6, rhgf-1, rig-3, rimb-1, rpy-1, sad-1, seb-3, sipa-1, slo-1, slo-2, sma-9, snt-4, sol-1, srsy-2, syd-1, syg-1, T12A7.2, T28D6.4, T28D6.5, tag-180,
tax-6, tbc-16, tbc-8, tmc-1, tom-1, tpa-1, trk-1, trp-2, twk-17, twk-2, tyra-3, ubc-17, unc-1, unc-10, unc-103, unc-104, unc-13, unc-14, unc-16, unc-18, unc-2, unc-25, unc-31, unc-36, unc-41,
unc-43, unc-44, unc-53, unc-58, unc-7, unc-70, unc-73, unc-77, unc-79, unc-80, unc-9, W03G11.4, W05H12.1, Y106G6G.2, Y43F8C.3, Y54G2A.26, Y64G10A.7, Y73F8A.5, zag-1, ZC581.9, zfh-2, zfp-1, ZK265.7, ZK287.1, zoo-1
